Organism: Drosophila melanogaster
Source: Gene Ontology annotations
Aspect: biological process
Evidence codes: IBA biological aspect of ancestor; IDA direct assay; IEA electronic annotation; IMP mutant phenotype

Genes annotated directly (13):
- r2d2 (r2d2): involved in, IMP PMID:19948966; IDA PMID:20037596; IDA PMID:37405581; IBA
- cuff (cutoff): involved in, IMP PMID:17363252
- Dcr-2 (Dicer-2): involved in, IDA PMID:14512631; IMP PMID:15066283; IMP PMID:16809489; IDA PMID:17662944; 10 more
- Hen1 (Hen1 methyltransferase): involved in, IDA PMID:17604629; IBA
- AGO2 (Argonaute 2): involved in, IDA PMID:11498593; IDA PMID:16287716; IMP PMID:18463630; IMP PMID:19948966; 1 more
- CRIF (CR6-interacting factor): involved in, IMP (has input Dcr-2) PMID:25483042
- Dcr-1 (Dicer-1): involved in, IDA PMID:11201747; IDA PMID:12368261; IEA; IBA
- loqs (loquacious): involved in, IMP PMID:18463630; IMP PMID:19635780; IMP PMID:19644447; IDA PMID:20037596; 1 more
- DIP1 (DISCO Interacting Protein 1): involved in, IBA
- Cbp20 (cap binding protein 20): involved in, IMP PMID:19632183
- blanks (blanks): involved in, IBA
- Cbp80 (cap binding protein 80): involved in, IMP PMID:19632183
- Ars2 (Arsenic resistance protein 2): involved in, IMP PMID:19632183

GO term: siRNA processing
A process leading to the generation of a functional small interfering RNA (siRNA). Includes the cleavage of double-stranded RNA to form small interfering RNA molecules (siRNAs) of 21-23 nucleotides. May also include amplification of the siRNA by RNA-directed RNA polymerase.
Identifier: GO:0030422
Synonyms: chromatin silencing by small RNA, production of guide RNAs; chromatin silencing by small RNA, production of siRNA; production of guide RNAs involved in chromatin silencing by small RNA; production of guide RNAs involved in RNA interference; production of siRNA involved in chromatin silencing by small RNA; production of siRNA involved in post-transcriptional gene silencing by RNA
Parent terms: is a regulatory ncRNA processing
